microRNA set: TRPA1
Species: Homo sapiens
Database: miEAA, miRTarBase mature

microRNAs (2):
hsa-miR-1-3p, hsa-miR-7-5p
